microRNA set: protein homooligomerization
Species: Homo sapiens
Database: miEAA, miRPathDB GO Biological process mature

microRNAs (7):
hsa-miR-125b-1-3p hsa-miR-23b-3p hsa-miR-34a-5p hsa-miR-3659 hsa-miR-4254 hsa-miR-574-3p hsa-miR-663a
